# amphid phasmid neuron morphology variant

Organism: Caenorhabditis elegans
Source: WormBase phenotype annotations

Animals exhibit variations in the quantity, structure or organization of the components of the neuronal cells of the amphid and phasmid sensilla from that observed in control animals. In C. elegans, these neurons are commonly assayed by dye-filling experiments using FITC, DiI or DiO.

Genes whose perturbation gives this phenotype (7):
- arl-13 (ADP-ribosylation factor-like protein 13B): (allele) WBPaper00036362
- daf-19 (RFX-like transcription factor daf-19): (allele) WBPaper00035071
- dyf-18 (Protein kinase domain-containing protein): (allele) WBPaper00054177
- egl-27 (Egg-laying defective protein 27;GATA-type domain-containing protein): (RNAi) WBPaper00003578
- fig-1 (C6 domain-containing protein;ShKT domain-containing protein): (RNAi) WBPaper00032317
- H01G02.4 (BRCT domain-containing protein): (allele) WBPaper00054177
- moag-4 (Modifier of protein aggregation 4): (allele) WBPaper00036362

Further genes annotated to more specific terms (99):
apr-1 bar-1 bbs-1 bro-1 C14H10.2 C18H9.13 C32A9.1 C32A9.2 C32A9.3 C32A9.4 C32A9.5 C32A9.6 cam-1 cbp-1 ccpp-1 ceh-14 ceh-22 ceh-48 chc-1 che-1 che-10 che-11 che-12 che-13 che-14
che-2 che-3 cil-5 daf-10 daf-6 deg-1 dyf-1 dyf-11 dyf-13 dyf-17 dyf-2 dyf-3 dyf-4 dyf-5 dyf-6 dyf-7 dyf-9 F20C5.11 gon-14 gon-16 ham-1 hsf-1 hyls-1 ift-74 K02A2.9
kcc-3 klp-11 lin-17 lin-26 lin-35 lin-37 lin-9 lit-1 mec-1 mec-8 mig-10 mksr-2 nhr-25 nphp-4 nubp-1 oac-48 osm-1 osm-3 osm-5 osm-6 osta-1 oxy-5 pmp-4 pop-1 pros-1
R31.2 rabx-5 rme-6 rnt-1 sod-1 sptf-1 str-74 sys-1 T23G4.128 tba-5 tba-9 tbb-4 tcl-2 tlp-1 unc-119 unc-33 unc-44 unc-53 vab-3 W10C8.17 wrm-1 xbx-1 Y37E3.26 Y39A1A.24

Identifier: WBPhenotype:0000255
Parent terms: is a amphid phasmid sensillum morphology variant
Child terms with annotated genes: amphid neuron morphology variant (34); phasmid neuron morphology variant (29); dye filling defect (89)
